# OTX2

Organism: Homo sapiens
Source: Harmonizome dataset JASPAR Predicted Human Transcription Factor Targets 2025
Set type: transcription factor
Association: target gene-transcription factor associations predicted using known transcription factor binding site motifs
Measurement: association by computational motif search

orthodenticle homeobox 2. This gene encodes a member of the bicoid subfamily of homeodomain-containing transcription factors. The encoded protein acts as a transcription factor and plays a role in brain, craniofacial, and sensory organ development. The encoded protein also influences the proliferation and differentiation of dopaminergic neuronal progenitor cells during mitosis. Mutations in this gene cause syndromic microphthalmia 5 (MCOPS5) and combined pituitary hormone deficiency 6 (CPHD6). This gene is also suspected of having an oncogenic role in medulloblastoma. Alternative splicing results in multiple transcript variants encoding distinct isoforms. Pseudogenes of this gene are known to exist on chromosomes two and nine. [provided by RefSeq, Jul 2012] (NCBI Entrez Gene Database, 5015)

Genes (1346):
H4C15, SLC39A13-AS1, H3C7, S1PR4, CCDC9, IL1RN, SOAT1, POLR2J3, CRB3, CADPS, OPN1MW3, TFPI, ZNF714, CDK10, ZNF738, LTBP4, ARPIN-AP3S2, CNPY3, PRR13, RRP1B, ATP6V1E1, COX8A, C1QTNF1, TPST2, FBF1,
CXCL10, KLKB1, RBM14-RBM4, KYAT1, ZBED1, DHRSX, PLEKHO1, PEX5, PITRM1, VDAC2, CRYGA, RBMXL1, KYAT3, SLC3A1, GPAT4, NDUFAF1, RBM6, XAF1, KDM4C, STT3A, SLC61A1, MDM4, IFI35, MORC3, TOR1B,
LARP4, MYL7, WDR43, SPMIP10, HNRNPM, PRMT1, CECR2, NFATC2IP, PRAMEF20, MBD3L2, FZR1, LPP, MAGT1, NLGN3, SENP2, HIPK3, NPIPB15, HM13, AGAP6, TANK, TMPRSS6, OTUD3, PPP4R2, GTF2IRD1, ARHGEF9,
ATG4C, VPS26A, LIPM, PCDHA6, HNRNPCL4, POLR3E, TMC5, DHX9, CYP11B1, IFITM3, TXLNA, FYCO1, TPX2, BCAS3, MPZ, MUSK, TCP11X2, MRPL33, ALX1, DNAH11, KLB, KDM4E, LIN37, PNKD, CDC14A,
RBM3, PDZD2, SPINK13, RIMOC1, FGG, ERAP2, SGO1, STS, BUB1B-PAK6, GPHRA, RPS24, ZSCAN1, LIMS1, PBX1, GALR3, PLP2, ARHGEF15, QTRT1, FAM180B, RPS11, CEP85, CLSTN3, SLC71A2, MGST2, POLR2J2,
POLR2J, VMP1, TIMM50, NRXN1, NANOS1, NPIPB5, AZIN1, CORO1A, ABRAXAS2, KMT5A, VCL, MEI1, DPF2, RPS26, CD70, SERPING1, NUP85, IPO7, FITM1, UPP1, PEAR1, TSGA10IP, STK11, OR10G3, RPH3A,
SRRM1, TMEM219, PRAMEF17, CYGB, NASP, NLRC3, OR52H1, NOMO3, NOMO1, HDAC11, B3GNT6, FAIM, RPA4, RNF138, MAIP1, DAG1, CPA4, RGS20, ATP6AP1, CELA3B, SLC28A2, PKN3, PTPN1, GDNF, STRIP1,
KCTD5, MEPE, C4BPA, PRAMEF33, PLEKHB2, CTC1, PFAS, OPN3, BCO1, SERINC4, TLK2, KIAA0586, NRAS, SPRR1B, OLAH, SPDYE2B, IL17B, ZNF766, FOXR1, SPDYE1, SPDYE2, CATSPER3, OXA1L, SMARCAD1, CEP97,
DPP7, SYPL2, L3MBTL1, OR10H3, PTPN11, RPL6, AREG, ZNF628, TRIM28, GFRA1, RPTOR, ATAD2, DDX20, HEXIM2, NTAQ1, CHAMP1, ATP5F1D, GOLGA6D, GOLGA6C, GOLGA6B, HEATR9, JAGN1, LNCOG, SPDYE14, RFXANK,
DDA1, RETN, AKAP17A, MXD1, RBM5, SAXO4, CCDC117, KRTAP10-11, CNEP1R1, CEP295, UBE2A, UBE2Z, LRRC37A2, LASP1NB, PDCD6, P2RY8, STPG2, GOLGA6L22, GOLGA6L25, GOLGB1, GTF2E1, DIP2B, SLC23A1, SYCP1, CCR8,
H2AC11, GPR27, ZNF33B, CTSH, ODF2, RTF1, TTC23, SWAP70, LRRC8A, NTM, DNAJC21, RNF185, RETNLB, TRIM22, HIP1R, PGAP1, CEP135, GRIPAP1, EED, PKHD1L1, TMED7-TICAM2, XAGE1A, ZG16, ARPC4-TTLL3, LMNB1,
OR5AU1, TRIM66, ARL3, RNF139, DAO, VMA21, ST3GAL6, TOM1, SPINT4, LBHD2, ZNF735, ARL14, CLEC1B, CLPB, OR7G1, LUC7L3, SPARC, HOATZ, GNG2, RBAK-RBAKDN, RNF125, ZNF501, POC5, AQP8, SIGLEC1,
RBMX2, SPIRE2, PPP1R2B, ZSCAN5B, VBP1, PNLIPRP2, BMERB1, CCN6, SMR3B, SAA2, ARSH, EPX, DYRK4, TUBA3D, PDE4C, KPNA6, ZNF730, OR14A2, RASSF3, CHGA, UFD1, SRRM4, ACSL5, CYP1A2, ANKS3,
DNAAF8, CDH11, WNT8B, LCE1E, HLA-E, ZBTB16, CFAP91, AMY2A, TGFBR1, IL13RA2, SERTM2, FCRLB, HEPHL1, TLDC2, MIPEP, OR2A7, HNRNPA1L3, PRDM4, H2BC5, ACBD7, TM4SF18, CLEC18C, MTMR2, CRYGD, TTLL7,
HRH4, GUK1, EIF2AK2, WIPF2, ABHD10, KLRF2, TSPAN10, OR2G6, OR6J1, CLEC4A, SLC48A1, FABP9, SLC1A2, NCAPG, SH3BGRL, GABRP, OR51F2, MXI1, ECRG4, IDH1, EXOSC10, IL20RB, PHKA1, LHFPL3, SNX8,
KRTAP3-1, SLC60A2, KATNA1, CACHD1, OR2C3, PDGFRB, OR2J2, DMBT1, VTA1, RPL39L, CEACAM21, FAT4, GPX6, VWF, CAMKK2, SYNGR2, RHBDD1, TPCN1, RIPPLY3, TRIM6-TRIM34, ALKBH7, BECN2, GLOD5, TBC1D13, RFPL1,
GNA11, CCL22, OR5T1, BATF2, CEP78, OR56B4, LAMP3, CCDC74A, AZU1, NLRX1, RNASE1, MELK, ITPRIPL2, NWD1, SLC39A13, RPS3A, ELK4, TACC1, ZNF551, ARHGAP33, PQBP1, MCM7, SLC25A41, ATP11B, DOT1L,
SPSB2, SPSB1, GDA, LDHAL6A, NR1I3, TMEM236, SGSM1, DTX2, ANLN, ZNF771, RANBP2, ZAN, NELFCD, MTMR14, PNPLA2, COASY, RPN1, SEMA4B, ZNF76, BEX3, MATCAP2, LITAFD, MSL3B, BCL2L12, NACA,
INHA, SRRM3, TMEM109, SLC7A8, DAND5, GALNT14, SYTL3, ASAH2B, DHTKD1, RAD51, MYL5, COQ6, IVD, HERPUD1, RITA1, UBE2V2, SLC15A2, SOX13, HMGXB4, GPR160, SLC16A5, ANXA10, CNOT8, GET3, TPRX2,
H2BC4, SH2D1A, PTRH2, TUBB, ZSCAN4, PRSS54, PRPF8, UBB, SETD4, MBD3L5, SLMAP, GINS3, TOE1, BTBD2, ATP5MGL, DEPTOR, PES1, TMEM167B, MDM2, SACK1D, LRRC72, PRPF38B, CFH, BRWD1, CCAR1,
PPRC1, UGT2B7, CBFA2T2, AKR1C1, CHI3L1, MFN1, SPATS2L, UNG, TRPC5OS, FAM3C, NUBP2, CYP39A1, CATSPERT, SPTBN2, TOP6BL, TPRG1, ZNF276, EIF5AL1, COPS4, GP6, HHAT, CCDC159, RGN, SLC44A2, OCM2,
RPL3L, FCGRT, FOLR2, AADACL4, HORMAD1, ARPC1B, HLCS, CLDN6, FAM186A, VSIG2, TMEM42, BCAN, SPATS2, ETFBKMT, ACTR3B, CTSL, KCNN4, DACT1, NDUFAF3, ANXA9, TAS2R1, FLYWCH1, NUP205, ARMC5, TRNAU1AP,
CALHM4, SVOPL, THEMIS2, COL9A1, COQ4, PMM2, TIPRL, STK11IP, MTG2, NPAS1, UROS, RNASE7, AIPL1, OR8S1, NPIPA8, TTLL2, EVL, KAT5, UNC45B, OR6C65, ADAM32, USP21, SRSF3, CCDC144A, CUL5,
EXOC3L1, ASB8, PMIS2, EMILIN1, TPGS1, DEFB123, WIPI2, ATP5IF1, SHLD1, ZNF490, OR4D5, ANKRD54, RAD54L, URAD, CNKSR1, S100A11, NSUN4, PRP4K, PICK1, ANXA8L1, PORCN, FLNB, AP3S1, UBASH3A, OR6Q1,
MTTP, MED7, NPR1, MIER1, TMEM91, DDX19B, MIA, CHEK1, YIPF6, AARS1, ATP5MC1, DNAI4, GOLGA8B, EPCAM, TEKT2, UMOD, GOLGA7B, DMXL1, CES4A, DNAJC15, HPD, VHLL, RPEL1, ZBTB43, ZBTB45,
ACOT6, MRPS35, ACOT11, B4GALNT2, NANS, ASL, GRAPL, MMACHC, ATP1A4, ISY1-RAB43, NDUFS5, SNX29, AXDND1, TMCO6, OR2A12, CAPN9, NPIPB2, ZNF658, NR5A2, RNASEH2B, MAOA, RABGGTB, CREM, ANKRD33, TOMM5,
ZNF329, CUL2, RNF207, BMS1, ZNF626, SPZ1, SH2D3C, ZNF713, SAP18, ZDHHC12, TNFRSF17, HSP90AB1, ERVH48-1, DDTL, MSH2, ZNF358, TGIF1, VXN, TEX44, ALDH3B2, AGO1, ZNF235, ZNF282, COX4I2, OR5M10,
PRAMEF26, SLC25A42, MRPL54, ZNF19, KCTD2, MCEMP1, NCAN, MEX3C, L1TD1, NLK, CNTRL, SLC1A3, GCNT3, PSMB4, ZNF410, CHCHD5, CAMLG, TMEM201, TMEM108, TRIM49, THAP3, LRR1, SRPK2, OR10H4, NRBP1,
PDE11A, HSD17B6, KCTD3, AFM, PRSS41, ZBTB4, POLR2A, CIMIP7, BPIFA3, SMCO2, FAM161B, YY2, CBY3, SPDYE5, SPDYE21, TRMT10C, MYO3A, RNF150, BBS7, USP43, SPRYD4, KLC3, PXK, KAT8, FBXO7,
CELA3A, ACTN2, CRYZL1, EBLN2, CDK5R1, TRPV2, PHF20, RPS21, TBCA, OR5M8, YWHAB, WFIKKN2, SNX18, CD40, NFIB, CCDC170, DDI2, MAN2A2, ANKRD37, GDI2, TM9SF2, TRIM26, MPP2, TCTN2, MTAP,
PPARD, STXBP2, RPL22, DYNC1I1, SMARCA4, PSG8, UBE2D2, RNASEH1, MYH16, DDIAS, TGFB1I1, DNAJC2, LYZL1, SLC9B1, CHIC1, ZNF286A, ASB18, TAPBPL, TPH2, NANOGNB, AGBL4, NUP54, ELAVL4, OR6V1, SSB,
ALPK3, OR13A1, CST9L, MAK16, SLC25A31, XRCC3, SDHAF4, PLCL1, STRA6, TRMU, HHLA1, PTS, AKR1A1, SLC5A2, PPP1CB, BUD31, KLK11, ZNF684, ASCL4, IL24, PCDHA8, HIKESHI, ACSM3, IGFL4, COBLL1,
HYAL4, MAGEB18, NDUFV1, COG8, SERPINF1, DENND10, SP2, NUP58, EIF1, AHCY, PCARE, CD96, SPDYE6, E2F3, MRPL10, TRAPPC12, LRRC46, PLIN4, GJA9, TRMT6, XAGE2, DOP1A, SENP6, CCNT2, CAPN3,
ZNF879, PTCD2, PNPT1, AIMP1, RIC8B, DVL3, CST1, CFAP36, PACRGL, FMN2, RPS8, SARM1, KRTAP20-3, TMEM150B, FYB1, CELF5, TACO1, RAB26, TBL1XR1, GM2A, CCDC83, HAS3, TRPC6, OR2M4, GARIN1B,
OR52B6, DNAJC7, ACP5, PARD3, RPF2, PLA2G4C, ADM2, FBXO6, TIAM2, CXCL17, PHLDB2, CDKL1, TAAR2, KLRB1, GOLGA6L9, GOLGA6L4, ERCC4, SUPV3L1, DNAJC10, B4GALT3, UBE2C, VRK2, STIP1, HESX1, IGFBP2,
RSAD1, APPL1, RFC3, SNX15, OR6B3, FBLN1, GSTM2, MAPRE1, RNF10, KRTAP15-1, ZNF705G, ZNF441, WDR64, CDH19, S100Z, TLCD1, SLC34A2, ZNF716, RNF41, LNC-LBCS, HCK, ARMH2, TSPAN15, EXO5, OR51A4,
DPP9, AFF3, PDE6B, FPGS, ITGBL1, ATG101, PCK1, TIMM44, MRPS27, KCNH8, GPNMB, BSPRY, OR8D2, MYL4, WDR82, TTPAL, MND1, CCL17, CCNYL1, MPL, OR7D4, ZNF729, MEF2B, ARHGEF39, STYX,
BORCS8-MEF2B, SLC19A1, RAB25, VPS4A, GRM4, PANK2, RIPPLY1, MRPL19, HOOK2, GPD1L, TERF2IP, ZNF430, ST3GAL3, ZNF493, SLC17A2, MRAS, SCGB2A2, CFHR3, SRPX2, ADGRL2, PRAP1, LACTBL1, SDCBP2, SNRPD2, SHISA4,
DTD1, SPATA31F1, AGO4, CDC45, TSSK3, IQCK, CUL1, HADHB, HLA-DOA, PTK2, UNC45A, CD19, UPK3A, OR2A25, H2BC9, APLP1, TSEN2, NUP35, SF1, ZNF736, ARHGAP10, MZB1, PCSK1, STK4, RAB19,
NUPR1, DHDDS, FCGBP, GHRHR, RBM44, HSD17B11, ADAMTS13, CCNE1, TATDN2, LTB4R2, BCL2L2, ZFP1, CYLC2, MAP3K19, CCL4L2, ZNF526, SIAE, SPNS1, OR5H2, MRPL1, MKRN3, ERMN, EFCAB10, SCAF1, DNAH12,
PRAMEF15, PRAMEF5, CASP5, FGD2, DNAL1, ABLIM1, ATXN7L2, MINDY4, ATP23, OR5V1, RBP3, ABCC9, MVB12A, BST2, VGLL1, RFX7, TAF9, PARP4, OR8K3, EVI5, ISCU, DLC1, AK6, METTL21C, TOMM40L,
LY6K, PRR16, SLC30A10, KRTAP5-4, ICMT, DIDO1, SLC43A3, TSLIG1, HABP2, RBBP4, FAM186B, STXBP5, HMGCR, TAB2, TYR, DRC11L, ABHD6, ACKR4, RGS7BP, PDIK1L, OR52K1, RPL27A, PCDHB12, LPCAT2, PRDX3,
SEPHS2, CPNE2, LRRC28, INSC, PLCL2, SNUPN, MAGEC3, GMNN, HSD17B7, POT1, CGGBP1, MNDA, ADGRF4, SAMSN1, TMEM247, SLC24A4, UNC119B, GUCY2F, TTR, DEFB118, STC1, NKX3-2, BNIP3L, CFAP97D1, GRM1,
ING5, DTYMK, NLRP2, HELT, PPARGC1A, PPY, LCA5L, MRPL51, OR2T27, TIPARP, MRPL37, HMGCLL1, CKMT1A, CKMT1B, SLC2A11, NOMO2, PCM1, SERPINA2, POLR3G, URI1, ZDHHC17, EEF1AKMT4-ECE2, ZNG1B, OGN, GNAL,
CLDN17, ITPRID1, MAGEA2, CSAG3, SFXN2, HSFX4, NHERF1, IL22, ABHD14A, TIMM22, EYA4, GUCY2D, HUNK, GNAO1, ACACA, TADA2A, IL6ST, CCPG1, PIERCE2, CHMP2A, COX7A2, DHX37, CT83, ZNF394, PTGIR,
HILPDA, FBXO38, PRR23D2, SLC60A1, PCDHA9, DDX39A, NLRP12, PCDHA12, SHBG, PLEKHG1, PCDHGA10, MS4A2, KIF4B, INTS4, TBK1, OAS1, BRIP1, FCGR2A, ANKDD1B, MMRN1, YEATS2, MDFI, FSHB, CRYM, ANAPC15,
TMEM260, TMPRSS2, RELB, MAP4K5, VIT, HPCA, LRRC19, NDUFA9, AKAP3, FAM110B, OR13G1, IREB2, LCE2C, CRYGB, UMPS, ROBO4, GOLGA8T, GOLGA8Q, GOLGA8S, GOLGA8N, GOLGA8H, GOLGA8F, ESCO2, MSR1, AGGF1,
TCAF1, CTSE, STAMBP, LGALS7B, CRYBA1, ZKSCAN8, OR13H1, PICALM, LAMP5, BTG4, DDI1, OR9Q2, WASHC4, SERINC3, IGSF23, CLIC5, RPF1, ABCC10, CLEC18A, VNN1, NMD3, NLRP4, DGUOK, DMTF1, ENTPD5,
CKAP4, TSPAN33, NOX1, CDH17, AQP9, ZNF892, ANKRD13C, ABHD3, TMEM52B, MIB1, MON1B, ATP11A, PCDHB15, SSTR1, MGAM, ZFP36, EIF3B, TXN2, FAM81B, TAF11L13, TAF11L3, RAB44, DNAJB8, ASCL5, EGFL6,
USP20, AP2M1, SRBD1, RGPD6, PCDHB14, NPIPB3, NPIPB4, OR2T1, PCGF5, ABCC1, COQ8A, KRTAP6-3, TMEM273, OR52N2, CRYGC, OR6K3, SHLD2, TRIM3, AKR1B10, NPEPPS, CNTN2, MCPH1, UCP3, SPO11, CPNE6,
EXOC6B, DGKH, OR4D1, GPAM, FGF13, OR6A2, STAT5B, OR10AC1, ZNF502, NYAP1, CCDC178, CCP110, EHBP1, H1-7, OR2I1, EIF2B5, FAM185A, SEC24C, RASA2, SIRPD, YARS2, OR6X1, GCLC, ATP6V1B2, RAB9B,
TMEM167A, NKX2-8, NOLC1, RAB41, AIF1, SPANXA2, OR2J1, TAF2, SPAG17, SNX20, SMIM21, RIMS1, CTNNA3, USH2A, BRS3, CFAP70, DLX6, CALB1, PIN4, SELENOH, ZNF479, SUN5, SPANXN1, LXN, ZEB2,
CFC1B, WASHC2A, GNL3L, MCOLN1, ERVK3-1, AGA-DT, ICAM1, CCDC124, AIFM2, EMC1, PTPMT1, SLPI, CCDC25, ZNF541, PRR30, EPSTI1, BCL11B, CCDC82, JRKL, TMEM212, FRMD5, CRIPTO3, ZFYVE9, BFAR, PARN,
TES, ALKBH8, PRR20G, HSD17B8, RBMS2, MTFR1, PCDH7, RCSD1, IRGM, UBQLN3, CYBC1, P2RY10, MFSD2A, PRKD2, CT45A8, RNF123, ARHGAP23, BCKDK, NELFE, TTLL8, SKIC2

Link: https://ncbi.nlm.nih.gov/gene/5015
